Set: Pseudotumor cerebri
Species: Homo sapiens
Database: Enrichr library Rare Diseases AutoRIF Gene Lists
Set type: genes associated with a disease
Resource: https://amp.pharm.mssm.edu/geneshot/

Genes (136):
ABO, ABR, ACR, AFP, AIDA, ALG6, AMH, ANG, AQP1, AQP4, AUH, AVP, BAD, BCR, BOLL, BORA, C2, C5, CACNA1A, CAD, CASP3, CAST, CCL2, CCL7, CCL8,
CD1A, CD2, CD34, CD68, CFP, CIC, CNP, COIL, CPD, CRH, CRP, CTNS, CXCL10, CXCL8, CYP11B1, CYP19A1, DCN, DPT, DST, EBP, ECD, EFS, EHF, ELL, ERG,
F2, FAS, GALE, GALM, GALT, GAN, GFAP, GSC, HMGB1, IGF1, IGFBP3, IGHA1, IGHD, IHH, IK, ITCH, KY, LGALS3, LPA, LPL, LRP5, LSS, MAL, MARCO, MBP,
MCC, MEFV, MIB1, MICA, MIP, MOG, MOK, MPG, MSC, MTHFR, MTR, MVP, NAPB, NPPA, NPPB, NSF, PALM, PAPPA2, PDF, PIP, PML, POLE, POLI, POMC, POR,
PRKN, PRL, PSD, PTEN, PTH, PTS, RAN, RARA, REN, RHO, RPE, SCD, SELL, SERPINA1, SHBG, SLC12A3, SLC7A11, SMS, SREBF1, SRI, SST, SSTR1, SSTR2, STAR, STH,
TEC, TES, TF, TLE5, TNF, TSHR, TTPA, UBC, VGF, VIT, WLS
